Organism: Homo sapiens
Source: Enrichr library Rare Diseases GeneRIF ARCHS4 Predictions
Set type: genes associated with a disease
Resource: https://www.ncbi.nlm.nih.gov/gene/about-generif

Genes (200):
ABCD1, ADAM8, ADORA2A, ADRM1, AKT1S1, AMDHD2, AMPD3, ANAPC2, ANXA11, AP5B1, AP5Z1, APH1A, ARAP1, ARHGEF2, ARRB2, ATAD3A, AUP1, BCL3, C5AR1, CAPZB, CCDC71, CCL3L3, CCR5, CCRL2, CD274,
CD4, CD40, CD68, CDC37, CEBPB, CH507-9B2.1, CHMP4B, CLCF1, CLUH, CORO1B, CREG1, CSK, CTSZ, CXCL3, CYBA, CYC1, DCAF15, DDX54, DHX34, DHX37, DHX58, DNM2, DOT1L, DPP7, DUS1L,
EFHD2, EHBP1L1, EHD1, EIF3B, ELF4, ELL, EMILIN2, EPOP, ESRRA, FCGRT, FHOD1, FLII, FPGS, FTL, GAA, GMIP, GNAI2, GNB2, GPR132, GPR84, GRAMD1A, GRINA, GRK6, GRN, HCK,
HELZ2, HM13, HPS6, ICAM1, IER3, IFI30, IFNGR2, IL1B, IL1RN, IL27, IMPDH1, INSIG1, IRAK1, IRF5, ITGAX, KCNN4, KLF16, LAMP1, LAPTM5, LILRB2, LILRB3, LILRB4, LITAF, LONP1, MAN2B1,
MAP2K3, MAP3K11, MAPKAPK2, METRNL, MGAT1, MMP19, MOGS, MSC, MYO9B, NADK, NECTIN2, NELFB, NFKB1, NFKB2, NFKBIE, NINJ1, NIPAL4, OAZ1, OGFR, OSCAR, PES1, PFKFB3, PIK3R5, PILRA, PIM3,
PLAUR, PLEKHM2, PLEKHO2, PPAN, PPIF, PPP1R18, PPP4C, PPP6R1, PRELID1, PRKCD, PSAP, PTBP1, PTPN1, RAB20, RAB35, RAB5C, RAB7B, RASL11A, RELB, RHOG, RNF19B, RPS6KA1, S100A11, SART1, SBNO2,
SDF4, SECTM1, SERPINB2, SH3BP1, SHKBP1, SIGLEC1, SIGLEC9, SLAMF7, SLC15A3, SLC2A6, SLC43A2, SLC43A3, SMARCD2, SOCS1, SOCS3, SPHK1, SPI1, SQOR, SRC, STAT5A, STK40, STXBP2, SZRD1, TAP1, TCIRG1,
TGFB1, TICAM1, TKT, TLR2, TMEM250, TNFAIP2, TNFSF9, TNIP1, TOM1, TPRA1, TRAF1, TRIM25, TRIP10, TYMP, TYROBP, U2AF2, UNC93B1, UPF1, VASP, VPS37C, XAB2, ZC3H12A, ZDHHC5, ZNF710, ZNF787

Gene set: Mitochondrial encephalomyopathy lactic acidosis and stroke-like episodes
